Organism: Gallus gallus
Source: Gene Ontology annotations
Aspect: biological process
Evidence codes: IEA electronic annotation

Genes annotated directly (1):
- BAP1 (BRCA1 associated protein 1): involved in, IEA

Further genes annotated to more specific terms (11):
CTPS1, EMP2, HSPD1, RASGRP1, LMBR1L, PTPRC, CD40LG, NFKBIZ, CSF1R, CLU, MSN

GO term: leukocyte proliferation
The expansion of a leukocyte population by cell division.
Identifier: GO:0070661
Parent terms: is a cell population proliferation
Child terms with annotated genes: mononuclear cell proliferation (9); macrophage proliferation (2)
